Organism: Gallus gallus
Source: miRDB v6.0
Method: targets predicted by MirTarget, scored from 50 to 100; a score above 80 is most likely real

Predicted targets, score 80 to 90 (59):
AMD1, ANKIB1, ARID1B, ARID2, ARID4B, BIRC2, BRINP3, CDK2AP1, CPEB1, CWC22, DACH1, DENND10, DMXL1, ELAVL4, EPHB2, F2, FBXW7, FYCO1, GABPB1, GDPD4, IRS2, ITSN2, KCNN2, LIPML4, MARK1,
MCOLN2, MCUR1, MED28, MIS18BP1, MKL2, MRPS6, MTR, NCF1C, NPM1, PAPLN, PCDH9, PGR, PIGU, PKIB, PROX1, RARS2, RMND5A, RPS6KA3, SCD5, SEC31A, SIRT1, SPIC, SPRY2, SYNCRIP, TEAD1,
TERF2IP, TMEM50A, TOR1AIP2, TXLNA, VIRMA, VTCN1L, WTAP, ZDHHC15, ZFC3H1

Predicted targets, score 90 to 100 (20):
- DIAPH2 (diaphanous related formin 2)
- DMD (dystrophin)
- ARHGEF10 (Rho guanine nucleotide exchange factor 10)
- OPA1 (OPA1, mitochondrial dynamin like GTPase)
- THOC2 (THO complex 2)
- FAR1 (fatty acyl-CoA reductase 1)
- USP1 (ubiquitin specific peptidase 1)
- ZNF644 (zinc finger protein 644)
- RBP2 (retinol binding protein 2)
- MAD2L1 (mitotic arrest deficient 2 like 1)
- SASS6 (SAS-6 centriolar assembly protein)
- THG1L (tRNA-histidine guanylyltransferase 1 like)
- CEP43 (centrosomal protein 43)
- CD226 (CD226 molecule)
- GPN1 (GPN-loop GTPase 1)
- NUTF2 (nuclear transport factor 2)
- USP22 (ubiquitin specific peptidase 22)
- SRD5A1 (steroid-5-alpha-reductase, alpha polypeptide 1 (3-oxo-5 alpha-steroid delta 4-dehydrogenase alpha 1))
- GABPA (GA binding protein transcription factor alpha subunit)
- UBE2D2 (ubiquitin conjugating enzyme E2 D2)

Transcript models since retired from RefSeq, score 80 or more (65):
XM_015289820, XM_015283899, XM_015276259, XM_004938491, XM_015276480, XM_015290856, XM_015284470, XM_015278625, XM_015294271, XM_015290684, XM_015290860, XM_015290857, XM_015279443, XM_015290678, XM_015276258, XM_015276260, XM_004937554, XM_015294383, XM_015290672, XM_004935478, XM_015290952, XM_015276264, XM_004937551, XM_015283900, XM_004938487,
XM_015290667, XM_015290673, XM_015290681, XM_015290855, XM_416886, XM_004943633, XM_015290948, XM_015284623, XM_015279442, XM_015291396, XM_004938492, XM_004938485, XM_015276265, XM_015286360, XM_004938484, XM_015290674, XM_015290670, XM_015276251, XM_015290668, XM_015285037, XM_015290677, XM_015290950, XM_015290671, XM_015290669, XM_015290500,
XM_015300776, XM_015290680, XM_004940831, XM_003642995, XM_015283621, XM_015284620, XM_015290861, XM_015291398, XM_015284621, XM_015294276, XM_015284622, XM_015295704, XM_015291024, XM_015290666, XM_004935549

microRNA: gga-miR-6710-3p
